# Azaguanine-8

Organism: Homo sapiens
Source: Probes & Drugs

Targets (8):
- FBXO3 (F-box protein 3): biochemical pActivity 5.1
- HBB (hemoglobin subunit beta): biochemical pActivity 5.85
- HIF1A (hypoxia inducible factor 1 subunit alpha): biochemical pActivity 5.1
- LASR: biochemical pActivity 6.19
- MITF (melanocyte inducing transcription factor): cellular pActivity 6.06
- PNP (purine nucleoside phosphorylase): inhibitor
- THRB (thyroid hormone receptor beta): biochemical pActivity 4.1
- TP53 (tumor protein p53): biochemical pActivity 5.0
